serine/threonine protein kinase complex
Homo sapiens, miEAA, miRPathDB GO Cellular component mature

microRNAs (43):
hsa-miR-302a-3p, hsa-let-7b-5p, hsa-miR-195-5p, hsa-miR-107, hsa-let-7a-5p, hsa-miR-4524a-5p, hsa-miR-342-3p, hsa-miR-301b-5p, hsa-miR-199a-5p, hsa-miR-6802-5p, hsa-miR-646, hsa-miR-200c-3p, hsa-miR-29c-3p, hsa-miR-6765-5p, hsa-miR-708-5p, hsa-miR-27b-3p, hsa-miR-15b-5p, hsa-miR-301a-5p, hsa-miR-503-5p, hsa-miR-29a-3p, hsa-miR-6838-5p, hsa-miR-16-1-3p, hsa-miR-95-3p, hsa-miR-7157-5p, hsa-miR-148a-3p,
hsa-miR-203a-5p, hsa-miR-4310, hsa-miR-541-5p, hsa-miR-103a-3p, hsa-miR-196a-5p, hsa-miR-22-3p, hsa-miR-497-5p, hsa-miR-7154-3p, hsa-miR-424-5p, hsa-miR-16-5p, hsa-miR-193b-3p, hsa-miR-133b, hsa-miR-451a, hsa-miR-200b-3p, hsa-miR-765, hsa-miR-449a, hsa-miR-15a-5p, hsa-miR-4524b-5p
